Organism: Homo sapiens
Source: Harmonizome dataset GeneRIF Biological Term Annotations
Set type: biological term
Association: gene-biological term associations from literature-supported statements describing functions of genes
Measurement: association by literature curation

Genes (2006):
CXCR3, CD82, MET, APOH, TGFB3, FMNL2, FGF10, EPCAM, TAGLN, APOA1, TF, PIKFYVE, RAPGEF6, PHB2, ABCA1, TOX3, MYC, FGF1, BRIP1, CA9, TFPI2, GNAI2, REPS2, MIR509-1, CDC50A,
CXCL13, NME1, TUBA1B, MARCKS, LPAR2, MYADM, EFNA2, RAPGEF3, AKAP11, MIR194-1, DAAM1, AQP5, MIR29B1, CNR1, AMER2, PSTPIP1, EXOC2, INPP5D, MNT, RASA1, MIR124-1, ADAMTS18, GRP, PDPK1, IFT88,
MIR509-2, RAPGEF4, MMP2, CXADR, PTN, PRKD2, IFITM3, PXN, SCN9A, EPAS1, MST1R, FES, ACKR4, NUMBL, FHOD1, ROCK2, PTF1A, TSC2, MMP14, PTX3, PRKCQ, RAB14, NUCLEOLIN, ENG, DDX3X,
DRD4, DOCK7, KMT2A, IKZF1, HMOX1, NEDD4, RABEP1, BST1, HABP2, PHOX2B, KCNA5, CDK6, USP33, PTPN23, TNFRSF10A, PAX6, NR1H2, BMP6, ESRP1, MMP13, PATJ, MIR130B, LAMC2, PFN1, USP4,
MAGI1, CADM3, NPR1, PTGER2, ANO1, SORBS2, VIM, PLD2, CDH1, ARTN, TP53, MIR497, HAX1, GJB1, EPHA5, MIA3, EZR, ADRB3, NOX5, MPP3, PCDH10, ERG, ITGA8, MYO5A, E2F1,
XRCC1, BMP2, F9, SIRPA, MMP12, PTPN1, CAPN2, AJAP1, GIT1, HSPA5, CTNNA1, WWTR1, MERTK, FABP7, HTR6, ALCAM, MAP2K4, PLGRKT, ATP5PF, CXCL11, APOE, SWAP70, CCL20, CYBB, SMAD9,
MIR1-1, SAT1, DDT, BRAP, MIR199A1, PRTG, DAB2IP, PTGER4, SERPINB4, ARHGEF4, ANPEP, PRKD1, ST14, TSPAN1, NDRG1, PIK3R3, CTSS, BCAR1, RAP1A, CA12, TGFB1I1, MPZ, USP17L9P, IGBP1, KITLG,
AKT3, SMURF2, MIR219A1, PAK1, ONECUT2, FASTK, LAMA3, SIRPG, TMSB4X, DOK1, IQGAP1, ITGA1, MIR22, UNG, ARHGAP35, MYO1C, MPZL1, CHRM3, CLDN1, RHOU, TNFSF12, GKN1, CDH7, AMER1, SOCS1,
NPEPPS, CDK8, ITGB3, MIR1246, SCD, CDC42SE2, NDRG2, GNGT1, IFNG, CALD1, IGF2BP3, SMC1A, ZNF217, PAX3, KRAS, BRCA1, ADAM10, FAP, ONECUT1, MIR525, SPON2, OLFM3, SLC38A1, GPLD1, DBNL,
SRF, MEF2A, MIR206, MIR211, PDZK1, PARD6A, LIMS2, CRTC2, ZNF580, RRAS, ASH1L, WNT5B, EIF2AK3, HSD17B1, IRS2, DUOX1, BANP, TLE6, LASP1, P2RY2, SCRIB, ACTA1, NFATC1, EPHB2, CCR7,
SCNN1A, ITGB2, BSG, SERPINE1, RAB1A, PLA2G7, GNAI3, RAD9A, RHOB, MAP2K2, STK35, SPINK9, MIR195, AHR, PLA2G6, MCF2, BDKRB2, TNFRSF11B, LHX5, FTH1, ARHGEF6, RAB11A, NDEL1, PCMT1, NUPR1,
VCAM1, TNFRSF1A, CSK, LEPR, B3GNT7, SP1, GSK3A, GRK5, MIR218-1, HSP90B1, ITGB8, MYH9, UCHL3, SET, FPR3, MIR23B, ASPH, APP, MIR181A1, AQP4, MIR638, NR3C2, CBX7, CTBP2, CXCR6,
SLC9A1, ARL13B, CCR1, PRLR, SPHK1, GLI1, ST13, TUBB3, PDGFA, ACKR2, PEG10, ITGB1, FOS, NPY5R, HACE1, AQP1, GHSR, MIR153-2, ADAM15, PRKAA1, GBP1, TNF, CXCL10, MIR9-1, GCSAM,
SYNJ2, EPHA8, PGRMC2, MTUS1, PLAUR, IGF1R, MIR21, SCNN1B, VHL, LATS1, RAC2, RAPGEF2, VANGL2, CUL1, APBB1IP, ADAM12, FER, HRAS, GNA13, DGKA, CLIP1, GDF2, LGR6, MIR15B, IRS1,
GSK3B, CSNK2A1, RELA, CFTR, MIR370, MDK, IGSF8, TNFRSF11A, JMJD6, SLIT3, HDAC3, ADAMTS9, PRDM2, CXCR4, MIR28, S100A7, RRM1, HGF, MIR10A, PTGER1, CDK16, FOXD3, AGTR2, GKN2, ABCC1,
PTK2B, ADGRE5, MIR129-1, DNM2, SOCS5, FZD2, CXCL3, PLVAP, CHL1, SDC2, YAP1, HIC1, WASL, ANGPTL3, ECM1, HIF1A, MIF, AAMP, IGF2, GMFG, PTBP2, MARK2, FERMT3, FGD1, TMSB15A,
ZFP36, CXCL1, TRPC5, LRFN4, BMP4, NR1H4, ROCK1, CD74, CCL7, PPARA, MCL1, TIMP2, CREBBP, CCL23, LTBR, PIK3CD, MIR495, HOXA9, KANK1, ANKRD28, CD33, RPA1, CCL5, RXFP1, GABPA,
INSR, YWHAE, TLR5, CREG1, NCAM1, SETDB1, ELP1, GHRL, TSPAN8, ROBO1, WAS, CORO1C, CYTH1, MIR625, PPARG, TNS4, ACVR2A, TPM3, QRFP, PIM1, KIF1A, PML, DBN1, RELN, ARL6IP5,
DIXDC1, EGF, F10, TBXA2R, TACR1, NTRK2, MAPK8, PTPRJ, NF2, STK24, CIB1, RASSF5, BCAM, LPXN, MAPK8IP3, RLN1, TNFRSF6B, NPY1R, RHOA, EFNB1, FPR2, ANGPTL2, ARHGAP21, NDE1, AJUBA,
RAC3, IL18, MMP16, THSD7A, HYAL1, DDIT3, OLR1, C1QBP, LPCAT1, SELPLG, CA8, CCL4, WT1, GRPR, SCGB2A2, PLXNB1, DEFB103A, ADORA2A, SPHK2, TRIP6, MIR7-3, PPBP, IL22, ATP6V1D, GEM,
MMP11, NLK, CLIC1, TGFA, CD81, KCMF1, FXYD5, SYK, AGER, NR2F2, S100A11, CDKN1B, PDGFC, MIR98, SH3PXD2B, FOXO3, BIRC3, PTAFR, TSLP, AXIN2, OXTR, DIAPH1, SMAD5, KAT5, SQSTM1,
IL24, WNT1, MAP2K3, ARX, HDLBP, FLT4, PALLD, PRDM1, MGLL, MITF, AFDN, LIMS1, CTNND1, P2RX7, MIR320A, CNKSR3, CDC42, FSCN1, LATS2, NOX4, PPP4C, CTRC, RPSA, DKK3, TFDP2,
DPAGT1, PPP2R5B, SH2B3, TUBA8, UNC5B, DDR1, FN1, NGF, FAS, MIR107, GCNT1, MIR122, HEY2, CD300A, PLA2G4A, MIR197, BCL2, CENPS, SIL1, MYO6, TRPV2, CDC25A, CD24, ENPP2, SPRY4,
CDH5, CTTN, AGAP2, KCNN4, EPHB4, ADAM19, CCL21, SPARCL1, YBX1, CTSB, NEWENTRY, EPB41L4B, CCN2, SGK1, TRAF4, KLK3, GDF15, PAK2, SLC12A2, PGRMC1, GRHL3, NOP14, HOXA11, CLU, IL16,
TIMP1, CXCL5, NPM1, TCF21, CSF2RB, IL13, REG4, FBN2, ZAP70, ADAM33, EEF2K, NHERF1, F2, PRKCE, PDIA2, ATRX, EMCN, PPIA, MAPK7, MRAS, NEUROD1, F2R, ITGAV, PARVG, CSNK1E,
IL32, PTPRZ1, COL1A1, MT1E, NTF4, RAP2B, CHST10, PLPP3, ARHGEF25, ECSCR, SNAI2, OSGIN1, PHACTR1, MAPK9, TNKS2, CTSL, FGF18, SDC4, GNB1, ASIC2, SCARB1, MIR200A, LOX, FRZB, PLXNA2,
CSPG4, P2RX4, FBN1, RAD50, MIR124-3, FAAP24, PTPRC, TERT, MIR1291, F7, ADAM17, SERPINF1, TNFSF13, MIR205, PDCD10, WASF2, ANOS1, ICOS, MIR1303, SLC31A1, HRH4, C1QA, FBXW7, MIR584, ARFGEF1,
SIGLEC9, TNFSF14, PIP5K1C, MIR133A1, CD36, COPS5, MED28, ACVRL1, VWF, HMGA2, HMGB1, STMN1, BEX2, CUL4A, NEK2, ATP6V0C, CAPZA1, CXCL17, NCK2, CREB3, TNK2, AGTR1, NISCH, ERMARD, MRM2,
GOLM1, MIEN1, HOPX, CST3, DOCK2, CHN1, MIR18B, LCK, ST3GAL5, PHB1, CD40LG, NAA25, RAB35, HMOX2, PTK6, KDR, CKS1BP7, ZBTB7A, TM4SF5, STYX, THY1, FUT1, CUX1, OCLN, FOXA1,
KCNA3, ASAH1, PTP4A1, DGCR6L, IL1R2, WNT5A, DOCK1, RUNX2, VANGL1, ID3, CLCA2, VCL, F12, GNAQ, DUSP16, VEGFD, VILL, DST, XRCC5, MAP2K5, NFE2L2, WNT7A, MIR96, MIR198, PIK3R6,
HSP90AA2P, CLDN18, GLIPR1, VEGFA, AKTIP, CCL11, DEUP1, LARS1, GIT2, MMP19, CD34, AHSG, PF4, MIR125B2, ARF6, CYB5R3, NR4A3, CAVIN1, DCT, PRKCH, RETREG1, ITGB4, WASHC1, SCUBE2, MIR146A,
CCND1, BRK1, VAV2, VAMP2, GATA2, GJB5, RGS22, CAV1, CDX2, LGALS3, ING4, SLC39A6, PACSIN2, MIR30A, RHOG, NTF3, PLK1, TRPC1, PTK7, GZMB, RIN1, ACTN4, NOS1, FBXO31, LIMK2,
PDX1, PLG, P2RY6, BMP7, CDC42BPA, DIAPH2, CRISPLD2, DPYSL3, MIR34A, NBN, TLN1, MMP1, RPS6KB1, PLAC1, SHH, VAMP7, TYMP, RRM2B, NOS3, TLR3, GRB7, YES1, STK25, MIR429, PLS3,
OPRM1, EFNA1, MAPKAPK5, FBXO11, IFI16, SERPINA1, EIF4E, CTCF, PKM, RCAN1, ZNF395, S100A8, YWHAZ, VAV3, FOXM1, CYLD, KCNH2, RAP1GDS1, NR1I2, PLXND1, ABL2, LUM, LPP, FGFR1, POMT1,
BCL10, TSC1, ITGA4, ORAI1, LCP1, POLDIP2, MIR200B, IL17RD, CNKSR1, RAD54L, NRP2, MIR708, SCN2B, CBL, WDR26, TPT1, CCDC141, HEY1, CCNA2, SRGAP2, MIR610, TEK, ADORA3, ATF4, FAT1,
MIR551A, SCN5A, JAG1, PTGDS, LRRC4, MIR15A, MYOC, CCN1, SPARC, MIR518B, LRP1, MMP9, CX3CR1, TUBB2B, TRIM16, GPER1, ERBB4, FPR1, FOXQ1, TMBIM4, MIR147B, NGFR, CYSLTR1, ESR2, SPINT2,
TRPM7, KRT18, TGFBR3, GIPC1, MELK, PROCR, SORL1, CDH13, TNFSF11, CDC42BPB, ID1, CDH2, ASAP1, HDAC7, CCL25, TLR9, FOSL1, HOXB7, ABCB1, SHC1, BTG2, MAGI2, CD151, PDK1, AKAP12,
TIMP3, CXCL8, MAPK6, WDR1, STAP2, MIR196A2, DEFA1, NUMB, ILK, PRKCG, CFL2, PGR, LIMK1, BST2, TYK2, FLNA, PTP4A3, YWHAB, DOCK4, PLCD3, CAPNS1, PODXL, ADRB2, KMT5A, MDGA1,
LRP1B, PAFAH1B1, ARSB, HOXB5, DEK, SOD3, VAV1, RACGAP1, ALDH7A1, TACSTD2, SHROOM2, DNAAF4, OLA1, KIF14, ARHGAP31, CD63, ATP8A1, SERPINB5, MIR675, MIR155, ARHGDIA, POMGNT1, F2RL3, STIM1, ARF1,
LPAR1, PHF8, ARHGEF16, PIK3CG, RBM39, RTN4, RHOD, IL10, ATP1B1, POSTN, GAB1, MARCKSL1, ANGPT1, CRIPTO, LGALS9, PGGT1B, CD177, DYNC1H1, SEMA3C, CCR10, KLK13, FGFR3, STK26, ST3GAL1, ASAP3,
CDK5, MTA1, STAB1, COX5A, DIDO1, ACHE, IGF1, MFN2, PTGIR, IGFBP1, AIF1, HHEX, HSPA4, ZIC2, RUNX3, KDM2A, PTPN12, CTNNB1, CORO1B, MTMR3, TRAF6, CCNE1, CCBE1, TUBA1A, DKK4,
MIR20A, SMAD4, UBE2I, RPS19, MYO18A, AZU1, PTP4A2, ITGA3, MIR574, NQO1, CXCL6, PIK3R2, ACKR1, MIRLET7G, ADAMTS1, C5, LTF, CLCN3, CDK7, MIR126, CNR2, CXCL2, BCR, NTN4, GRK6,
PABPC1, RPS12, CD38, ESAM, KLK4, MIR223, TGFB2, ARHGEF2, LDB2, MIR301A, NCOA3, NTN3, POT1, NANOG, ITGA5, DISC1, MMP8, CRK, FABP4, FTCD, ENOX2, RAB27A, CXCL16, PI16, AGT,
FLNB, XCR1, SYNPO, KLRK1, MAPK14, ACVR1, RAF1, NET1, OSM, MIR25, IL12A, IFNL2, SSH1, ZYX, IKBKB, GPM6A, MIR145, ICAM1, DSG2, PTPRK, MIR106A, RGCC, STC1, RPS6KA3, PARVA,
CD99, UHMK1, TRPM2, GEMIN2, KIAA0319, SYNE1, SMURF1, ALDOA, MTOR, NOTCH3, HOTAIR, CCRL2, CASP3, ITGB5, INPPL1, CNN1, MAP3K4, ADM, FOXP3, SLC3A2, SLIT2, CLIC4, PRUNE1, ACTB, VCAN,
PLCB2, MIR372, ENO1, SCRG1, CLDN7, MIR7-1, TRPV1, LHX2, COL17A1, NTNG2, CTF1, ITGAM, SELE, PDGFRB, HPGD, EYA2, GABPB1, ARRB2, HSPB1, DNM1, SFRP5, DIRAS3, VLDLR, TMPRSS4, SERPINC1,
MAP2K1, S100P, ZNF804A, PLD1, PIN1, MIRLET7A1, SINHCAF, MIR194-2, AIMP1, CD55, RCC2, KNG1, HP, SOX18, CD28, CD47, SNAI1, SIRT1, MIR203A, ESR1, MIR509-3, NR5A2, EFNA4, SKAP2, AR,
KIF2C, PRL, SRGAP1, HSPG2, PLCD1, TNFRSF12A, FASLG, MIR17, EZH2, SH3YL1, TP53AIP1, CD4, MZF1, IDH2, SPP1, PLCG1, CHN2, SPN, SCNN1G, IGFBP4, PIK3C2A, USP9X, ARPC3, HSPA14, IQSEC1,
SDC1, CMA1, EEF1A1, PSRC1, RECK, NEDD9, ARFGEF2, EPO, FGFR2, DAB2, MYH10, CLDN6, CCL2, VNN2, KRT8, MIR214, FRK, SEMA3A, GJA1, TEAD4, PTPN2, NME2, SRC, A2M, PRKG1,
STK11, DCK, MIR7-2, STIP1, EMILIN2, MIR125B1, BMP5, ADAM9, DAP3, DEFB1, THRB, CDK4, NTSR1, FMNL1, RNASE3, EME1, KLF2, TFAM, KCNN3, HMGCR, MIR26A1, CD274, CORO1A, SKP2, ARHGEF18,
VTN, FOXO1, PKN1, INHBA, PPP1R12A, SEC62, MAP3K5, CCL22, POGLUT1, ATP2A2, COL1A2, SENP2, AKR1B1, DELEC1, PRKCB, TPSG1, SUDS3, PKN2, DLG1, SOCS3, CBX5, TFF2, MAP3K8, PLAU, STAT1,
PRKCD, ANKRD13A, NOTCH1, MST1, PEA15, MAP2K6, PPP2R2A, PAEP, CSF2, DUSP1, SOD2, DEFA3, PODN, RACK1, MAP3K2, GDF9, NRAS, CD9, GOLGA2, CCR6, LAMA4, SERPINH1, VCP, STC2, KDM6A,
FBLN5, SLC9A3, CD40, SLC16A1, KCNH1, MIR23A, NRP1, MC1R, CCL28, ITGB7, AXL, WASF1, PINX1, PTEN, UHRF1, AQP2, DOCK10, MAPK11, SCAMP1, DIAPH3, PEBP1, ZKSCAN1, NELFCD, CFL1, F3,
RICTOR, DGCR8, JUP, ERBB2, BIRC7, VEGFC, CFLAR, CYGB, CD302, GRM3, NFIX, FUT3, EDN1, IPCEF1, NRG1, DPYSL2, RAB25, IL1B, HBP1, TLR1, PDGFB, ADM2, YY1, BRINP3, S1PR1,
NOX1, BRCA2, ACAP1, SRPX2, EPHB3, EP300, EPHA4, TP63, PROM1, ZFYVE21, CXCR1, CLDN11, MIR210, CDH3, ANGPT2, LEF1, SDCBP, VAMP3, RLIM, MSTN, CCR5, P2RY1, EFNB2, LAMTOR5, STRN4,
TJP1, IBSP, RABAC1, S100A9, BGN, CCN3, PTPRM, PRKACA, MEP1A, CDK2, GPR68, KCNQ1, BAG3, FGFR4, MIR339, MYBBP1A, TXNDC5, ADAM8, EXOC8, PAK4, LAMB2, HTT, WASF3, GFAP, STAT5A,
FGF7, RAB5A, ZNF267, DCC, OCRL, NCK1, ACE2, SELL, SMARCB1, FLT1, BDNF, SEMA4D, ARHGAP8, SMAD2, ARHGAP18, ZNF143, OSR1, FERMT1, IFIT2, VIL1, PLXNC1, GAS6, ITK, ADORA2B, CCDC88A,
DLC1, G3BP1, EPHB6, SMO, ARHGAP5, BDKRB1, PIEZO1, SLC7A5, RAB4A, TRPM8, AKT1, YARS1, FBLIM1, GAB2, APPL1, MACC1, CALR, KARS1, NREP, NRDC, FYB1, CCR9, HLX, HDGF, CHI3L1,
SIRT6, SRGAP3, LAMB3, MAPT, MIR222, MMP7, CXCL14, MIR181B1, LGALS3BP, PIK3R1, GPC6, ABCC4, CCNK, CD164, ARPC2, AQP3, MTA2, SLC40A1, NOTCH4, CYBA, CCL15, MMP26, MUC1, BAX, RASSF8,
XRCC6, RNF144A, FAM110C, S1PR3, SEMA3E, GPI, MIR146B, CD44, KLF4, DCN, SPDEF, CPEB4, SP2, CMTM5, RHOJ, RAP2A, AKT2, GFER, POU5F1, ACVR1B, IL1A, SOCS7, ZNF367, DRAXIN, MIR16-1,
TAL1, PPP1CA, PCDH9, ALDH2, SULF1, F11R, PIR, STAT5B, ARHGEF5, PCGF2, MAP3K7, ARHGDIB, SFPQ, EGLN1, ARF4, PKD1, ARHGEF7, NTN1, HNRNPK, JUN, SOX4, ARFGAP3, MAPRE1, RAB7A, MCAM,
CXCL9, PTK2, ADIPOQ, ELP6, H19, IGFBP3, WFDC2, MSN, C3, PPP1R8, KISS1R, CCN4, GAD1, RDX, DCDC2, PDPN, SHC3, SMYD3, RAP1B, TLR4, PPP1R9B, ELK1, TNFRSF19, CLEC1B, CCR2,
MIR192, GCM1, MIR10B, TRIM11, EPHA2, GP1BA, DNM1L, ANXA3, CGA, MIR376C, TFF1, ELP5, MIR451A, WWP1, SH3GLB2, DLX4, IGFBP7, GRB2, IL6, DLL1, KRT1, EFNA3, CTSK, NOS2, GDF11,
FGF2, LCP2, BCAR4, ITSN1, PEAK1, EGFL7, PHF19, FYN, PPM1A, AURKA, HCLS1, NR4A2, VAT1, NR1H3, CHRNA1, AGR2, HPSE, KRT5, IL3, SLC39A4, PQBP1, ELANE, DMP1, IGFBP5, SOX10,
EDNRA, FANCM, S100A4, RAB8A, RAD51, ECT2, FOLR2, RABGEF1, C1QC, ADAM22, ICMT, ACP1, DUSP10, TAC1, IFITM1, CCL3, PKP1, HDAC1, MIR153-1, NPY2R, SPATA13, AMOTL2, LCN2, HOXA5, LECT2,
CD276, MGAT5, NUAK1, LAMA5, EXOC3L2, MIR138-1, FOXF1, EFNB3, MIR330, IDH1, EPS8, HSPA1A, THBD, MIR224, TGFBI, JAK2, RGS1, COL18A1, ITGA6, ADGRE2, SH2D2A, SLCO5A1, VSIG4, SHOC2, KDM3A,
ZG16B, CKS2, INS, TM4SF1, SLC16A4, RETN, RFFL, KPNA2, PTH1R, PDLIM2, CDCP1, RIPK2, CX3CL1, NAA20, KRT16, MRTFA, GOLPH3, ARHGEF12, REST, LMCD1, PCM1, MIR218-2, GNAI1, MYL9, BRMS1,
TRIP10, SHARPIN, MMP3, MIR150, MIR29A, CEACAM1, ABL1, EDIL3, BAIAP2, PTHLH, SMAD1, MGP, MIR221, RAC1, MUC5AC, RAB11FIP1, ITGB6, STRA13, MYEOV, CXCR2, ANXA1, TXNIP, KLK1, TGM2, NACC1,
CCL19, CCN6, ZEB2, FGR, TIAM1, PTGS2, PARK7, MVP, NES, BRAF, CXCL12, EGR1, CYTH2, PIK3C2B, INPP5B, HOXB13, AHCY, MAP3K11, CALM1, ROR1, KDM4A, MGAT5B, TLR2, SLC2A1, RHOT1,
PTGDR2, WNT3A, PRSS22, WNT11, PTPN11, AKAP4, PRKCZ, NOB1, DAPK3, ANXA2, CAMP, LAMA1, LVRN, ACRBP, ADRA1B, AMOTL1, HSF1, STAT3, TGFBR1, LGALS1, DEFA5, MIR31, C5AR1, MTA3, VASP,
NHERF2, PRKCA, AKAP9, SPRY2, DLG5, PLEC, DLL4, GC, PREX1, FLOT2, WNK1, CAPN1, EGFR, PTPRB, WWC1, DKK1, MAP3K1, MIR141, CARMIL1, ZNF521, SASH1, DCX, DNMT1, AREG, DNAJB4,
CCR8, POM121, F2RL1, ABCG2, CALCA, MIR204, DIO2, MED23, TRIB3, IKBKG, GDNF, MFGE8, ETV6, TNFSF10, RALA, GNA12, HBEGF, MTDH, MUS81, MELTF, APC, ARAF, BCAT1, MIR129-2, NDRG4,
UCHL1, ITGA9, NAMPT, ITGA2, EPHA6, ITGAL, TMOD3, PECAM1, GADD45A, AURKC, CAT, STARD7, MAPK3, SULF2, FGA, ITGAX, LPAR3, IL17A, CAMK2G, TFF3, CDC25B, GNRH1, DVL2, NDUFA13, CTHRC1,
TRPV4, THBS1, FOSL2, ARRB1, LEP, HEPACAM, MIR100, MIR133B, IL5, CDKN1A, FBXL5, KHDRBS1, PAK5, ESM1, KLF5, SEPTIN7, HMMR, PKN3, SORBS3, TFAP2A, CAPN7, NFAT5, MIA, TRPC3, ASIC1,
MIR127, ATP7A, CARD10, CHRNA7, ANTXR1, ZFX, SNTA1, SH3GLB1, IGF2BP1, AMOT, CCL26, AGO2, TFAP2C, CLOCK, SMAD3, MUC16, ARL8B, PLEKHA2, EPOR, CDH11, XIAP, MYO1D, SOX2, FSTL1, IL2,
RASGRF2, GPR143, CPB2, DPP4, PARD3, PHPT1, MIR32, NTRK3, MIR125A, GPX2, ROBO4, KRT6A, PDGFD, KRTAP3-4P, FCAR, KIF1C, IL33, DEFB103B, ETS1, SCG2, DDR2, PIP5K1A, MAPK1, BMI1, NAA10,
TGFB1, SIRPB1, CIP2A, PIK3CA, PLCE1, PIP5K1B, GLS2, CCR4, GSN, NMU, RHOC, FOXC1, TNC, NT5E, VTRNA2-1, SEMA6B, MIR335, TGFBR2, IGFBP6, LAMP3, MIR215, MIR101-1, ACKR3, PLSCR1, MIR433,
CASP8, CYP19A1, MIR520B, CCL17, CRP, ALOX5, CRKL, TRIO, DTL, MIR134, ERBB3, PLA2G4C, HDAC6, MDM2, S1PR2, SLC39A7, TWIST1, GNG2, WTAP, NR4A1, ARL6IP1, CAMK1D, TNS1, LXN, DOCK5,
TMEM8B, ELMO1, CD93, NFKB1, NRXN3, SFN, MIR181A2, EPHB1, MECP2, PRKG2, HSP90AA1, PIK3CB, SATB1, IL11, MYLK, IL20, ANG, KISS1, RALB, KLF6, CSE1L, PF4V1, SIX1, FGF16, IGFBP2,
MIR106B, PLEKHG5, PARG, PTGDR, MIR143, GTSE1, AQP9, PPIB, DICER1, GABARAP, MIR92A1, MFAP2, USP2, H2AX, MIRLET7I, PLOD2, PRKDC, CIAPIN1, VRK1, MALAT1, GRK2, TP73, FOXJ1, MAP4K4, CREB1,
ZEB1, MIR183, CHUK, MIR152, L1CAM, ARPC1A

Gene list: migration
